muscle organ development
Bos taurus, Gene Ontology annotations

The process whose specific outcome is the progression of the muscle over time, from its formation to the mature structure. The muscle is an organ consisting of a tissue made up of various elongated cells that are specialized to contract and thus to produce movement and mechanical work.

Identifier: GO:0007517
Parent terms: is a animal organ development; is a muscle structure development
Child terms with annotated genes: branchiomeric skeletal muscle development (2); muscle organ morphogenesis (27); skeletal muscle organ development (45)
Aspect: biological process
Evidence codes: IEA electronic annotation; ISS sequence or structural similarity

Genes annotated directly (2):
- MYOD1 (myogenic differentiation 1): involved in, IEA; ISS
- COPRS (coordinator of PRMT5 and differentiation stimulator): involved in, ISS

Genes annotated directly: involved in, IEA (8):
SGCB, TRIM72, MYF6, MYF5, MYOG, FHL1, FXR1, ZBTB42

Further genes annotated to more specific terms (67):
- A0ABI0NYG5
- ACTA1 (actin alpha 1, skeletal muscle)
- ACTA2 (actin alpha 2, smooth muscle)
- ACTN1 (actinin alpha 1)
- ANKRD1 (ankyrin repeat domain 1)
- BBS5 (Bardet-Biedl syndrome 5)
- BMP10 (bone morphogenetic protein 10)
- CAV2 (caveolin 2)
- CCNT2 (cyclin T2)
- CFLAR (CASP8 and FADD like apoptosis regulator)
- CHRND (cholinergic receptor nicotinic delta subunit)
- CNTNAP1 (contactin associated protein 1)
- COL6A1 (collagen type VI alpha 1 chain)
- DES (desmin)
- DLL1 (delta like canonical Notch ligand 1)
- DSP (desmoplakin)
- EDNRA (endothelin receptor type A)
- EFEMP2 (EGF containing fibulin extracellular matrix protein 2)
- ENG (endoglin)
- FKBP1A (FKBP prolyl isomerase 1A)
- FOXH1 (forkhead box H1)
- FOXL2 (forkhead box L2)
- FOXP2 (forkhead box P2)
- HAND1 (heart and neural crest derivatives expressed 1)
- KLHL40 (kelch like family member 40)
- LEMD2 (LEM domain nuclear envelope protein 2)
- LOC536229 (paired box protein Pax-7)
- LRP2 (LDL receptor related protein 2)
- MED1 (mediator complex subunit 1)
- MEF2C (myocyte enhancer factor 2C)
- MEGF10 (multiple EGF like domains 10)
- MSC (musculin)
- MSTN (myostatin)
- MYH14 (myosin heavy chain 14)
- MYH7 (myosin heavy chain 7)
- MYL11 (myosin light chain 11)
- MYL2 (myosin light chain 2)
- MYLK (myosin light chain kinase)
- MYLK2 (myosin light chain kinase 2)
- MYOZ1 (myozenin 1)
- MYOZ2 (myozenin 2)
- NOG (noggin)
- NOTCH1 (notch receptor 1)
- NPHS1 (NPHS1 adhesion molecule, nephrin)
- POPDC1 (popeye domain cAMP effector 1)
- POU4F1 (POU class 4 homeobox 1)
- PPP3CA (protein phosphatase 3 catalytic subunit alpha)
- PPP3CB (protein phosphatase 3 catalytic subunit beta)
- PROX1 (prospero homeobox 1)
- RTL1 (retrotransposon Gag like 1)
- RYR1 (ryanodine receptor 1)
- S1PR1 (sphingosine-1-phosphate receptor 1)
- SCN11A (sodium voltage-gated channel alpha subunit 11)
- SHOX2 (SHOX homeobox 2)
- SIX1 (SIX homeobox 1)
- SIX4 (SIX homeobox 4)
- SMAD7 (SMAD family member 7)
- STRA6 (signaling receptor and transporter of retinol STRA6)
- TBX20 (T-box transcription factor 20)
- TCAP (titin-cap)
- TCF21 (transcription factor 21)
- TGFB1 (transforming growth factor beta 1)
- TNNI3 (troponin I3, cardiac type)
- VPS54 (VPS54 subunit of GARP complex)
- VRK3 (VRK serine/threonine kinase 3)
- ZBTB18 (zinc finger and BTB domain containing 18)
- ZFPM2 (zinc finger protein, FOG family member 2)
